Organism: Homo sapiens
Source: miEAA, NPInter precursor

microRNAs (3):
hsa-mir-98 hsa-mir-181c hsa-mir-181d

microRNA set: DRAM1
